Organism: Sus scrofa
Source: Gene Ontology annotations
Aspect: biological process
Evidence codes: IBA biological aspect of ancestor; IEA electronic annotation; ISS sequence or structural similarity

Genes annotated directly (2):
- IRF3 (interferon regulatory factor 3): involved in, IEA; ISS
- TICAM2 (TIR domain containing adaptor molecule 2): involved in, IEA; IBA

Genes annotated directly: involved in, IEA (4):
- CD274 (CD274 molecule)
- TICAM1 (TIR domain containing adaptor molecule 1)
- TLR4 (toll like receptor 4)
- TLR6 (toll like receptor 6)

GO term: TRIF-dependent toll-like receptor signaling pathway
The series of molecular signals initiated by a ligand binding to a toll-like receptor where the TRIF adaptor mediates transduction of the signal. Toll-like receptors directly bind pattern motifs from a variety of microbial sources to initiate an innate immune response.
Identifier: GO:0035666
Synonyms: Toll/IL-1 receptor (TIR) domain-containing adaptor-dependent TLR signaling pathway; TRIF-dependent TLR signaling pathway; TRIF-dependent toll-like receptor signalling pathway
Parent terms: is a MyD88-independent toll-like receptor signaling pathway
